SRPK1
Homo sapiens, Harmonizome dataset Pathway Commons Protein-Protein Interactions

SRSF protein kinase 1. This gene encodes a serine/arginine protein kinase specific for the SR (serine/arginine-rich domain) family of splicing factors. The protein localizes to the nucleus and the cytoplasm. It is thought to play a role in regulation of both constitutive and alternative splicing by regulating intracellular localization of splicing factors. Alternative splicing of this gene results in multiple transcript variants. Additional alternatively spliced transcript variants have been described for this gene, but their full length nature have not been determined.[provided by RefSeq, Jul 2010] (NCBI Entrez Gene Database, 6732)

Link: http://www.ncbi.nlm.nih.gov/gene/6732
Set type: interacting protein
Association: protein-protein associations from low-throughput or high-throughput protein-protein interaction data
Measurement: association by data aggregation

Genes (942):
AAK1, ABCD3, ABCF1, ACACA, ACADVL, ACBD5, ACIN1, ACOX1, ACP1, ACSL3, ACSL5, ACTB, ACTC1, ACTN1, ACTN4, ACTR2, ACTR3, ADAP1, ADD1, ADD3, ADI1, ADPRH, AGO1, AGO2, AGPS,
AHCYL1, AHNAK, AIFM1, AIMP1, AIMP2, AIP, AKAP8, AKT1, ALB, ALDH1B1, ALDH3A2, ALKBH3, ALKBH7, ALYREF, AMMECR1L, ANP32A, ANXA1, ANXA2, AP1B1, AP2A1, AP2B1, AP2M1, AP3S1, APEX1, APMAP,
APP, ARCN1, ARF3, ARF4, ARF5, ARF6, ARFGEF2, ARG1, ARGLU1, ARHGAP1, ARHGAP12, ARHGAP26, ARHGAP8, ARK2N, ARL1, ARL6IP4, ARSB, ASAH1, ASXL1, ATAD3A, ATP1A1, ATP2A2, ATP5F1A, ATP5F1B, ATP9A,
AURKA, AURKB, AURKC, AZI2, B3GAT3, BARD1, BCAP31, BCLAF1, BMP2K, BMS1, BRI3BP, BRIX1, BZW1, BZW2, C11orf52, C11orf87, C16orf78, C1orf35, C1QBP, C8orf33, C9orf72, CAB39L, CACNB1, CAD, CALCOCO2,
CALR, CAMK1D, CAMK2D, CAMK2G, CAMKK2, CAND1, CAPRIN1, CAPZA1, CAPZB, CAT, CAVIN1, CBX5, CCT2, CCT3, CCT4, CCT6A, CCT7, CD9, CDC42EP3, CDC42EP4, CDC5L, CDH1, CDK1, CDK3, CDK7,
CDKL3, CFL1, CHD4, CHEK2, CHERP, CHLSN, CHMP2A, CHMP4B, CHUK, CIAO1, CIMAP1D, CKAP4, CLIC1, CLIC5, CLK1, CLK4, CLTC, CNN2, CNOT9, COPA, COPB1, COPB2, COPE, COPS5, CPT1A,
CRHR1, CSAG1, CSE1L, CSNK2A1, CSNK2A2, CTNNB1, CTNND1, CUL3, CYFIP1, CYTH1, CYTH2, CYTH3, DARS1, DAW1, DBN1, DCD, DDB1, DDOST, DDR1, DDX1, DDX17, DDX18, DDX20, DDX21, DDX27,
DDX39B, DDX3X, DDX47, DDX5, DDX50, DDX54, DECR1, DEK, DGCR8, DHX15, DHX30, DHX8, DHX9, DIAPH1, DIMT1, DKC1, DLAT, DLST, DNAH2, DNAJB11, DNAJC13, DNAJC8, DNM2, DRG1, DROSHA,
DSC1, DSG1, DSP, DSTN, DTYMK, DUS1L, DUSP23, DUSP6, DYNC1H1, DYNC1I2, DYNC1LI1, DYNC1LI2, DYNLL1, EBNA1BP2, ECM1, ECPAS, EEF1D, EEF1G, EEF2, EFTUD2, EHD1, EHD4, EIF2S1, EIF2S3, EIF3A,
EIF3B, EIF3C, EIF3D, EIF3E, EIF3G, EIF3H, EIF3I, EIF3L, EIF3M, EIF4A1, EIF4A3, EIF4G1, EIF4G3, EIF5B, ELAVL1, EMD, EMILIN1, ENO1, EP400, EPB41L2, EPB41L4A, EPB41L5, EPCAM, EPHA3, EPPK1,
EPRS1, ERAP1, ERBB2, ESR1, ESRRG, ESYT1, ETHE1, EWSR1, EXOSC10, EXOSC2, EXOSC3, EXOSC6, EZR, FAM120A, FAM124A, FAM76B, FANCI, FAR2, FARSB, FASN, FBL, FBXO15, FBXO22, FDFT1, FER,
FERMT1, FGF1, FGF12, FHL1, FKBP3, FLG2, FLII, FLNA, FLNB, FLOT1, FLT1, FMR1, FNTA, FOS, FTSJ3, FUS, G3BP1, G3BP2, G6PD, GABARAP, GABARAPL1, GAK, GANAB, GAPDH, GCN1,
GEMIN4, GEMIN5, GLYR1, GNB1, GNB2, GNB4, GNL2, GNL3, GNPAT, GNPTG, GOLGA2, GOLGB1, GPRC5A, GRK5, GRWD1, GSK3A, GSK3B, GSN, GTF2I, GTPBP1, GTPBP4, GYS1, H1-10, H1-4, H2BC12,
H3C2, H4C6, HACD3, HADHA, HADHB, HBS1L, HDAC1, HDAC2, HDAC6, HDGF, HECW2, HIRIP3, HLA-A, HLA-B, HLA-H, HMGB1, HMGN3, HNRNPA0, HNRNPA1, HNRNPA1L2, HNRNPA2B1, HNRNPA3, HNRNPAB, HNRNPC, HNRNPD,
HNRNPF, HNRNPH1, HNRNPK, HNRNPL, HNRNPM, HNRNPR, HNRNPU, HNRNPUL1, HRNR, HSD17B4, HSDL2, HSP90AA1, HSP90AB1, HSP90B1, HSPA1B, HSPA4, HSPA5, HSPA8, HSPA9, HSPB1, HSPD1, HSPH1, IARS1, IDS, IFIT5,
IGF2BP1, IGF2BP3, IKBKE, IKBKG, ILF2, ILF3, INTS1, INTS10, INTS13, INTS14, INTS15, IPO7, IQGAP1, ITGA6, ITGB1, ITGB4, JHY, JUP, KARS1, KCNAB1, KCNN2, KIF2A, KIF5B, KPNA2, KPNB1,
KPTN, KRAS, KRR1, KRT1, KRT10, KRT13, KRT14, KRT15, KRT16, KRT17, KRT18, KRT19, KRT2, KRT4, KRT5, KRT6A, KRT6B, KRT7, KRT77, KRT78, KRT8, KRT80, KRT9, KTN1, LACTB,
LAMB2, LAMC1, LARP1, LARP4, LARP4B, LARS1, LBR, LCE3D, LDHA, LGALS3, LGALS3BP, LGALS4, LIMA1, LIMK1, LINC00312, LLGL2, LRPPRC, LRRC59, LRRK2, LUC7L, LUC7L2, LUC7L3, LUZP2, LYAR, LYZ,
MACROH2A1, MAGEB1, MAGOH, MAOB, MAP1B, MAP1LC3A, MAP3K11, MAPK1, MAPK12, MAPK14, MAPK8, MAPKAPK5, MARCKSL1, MARK2, MARK3, MARK4, MARS1, MBNL3, MBP, MDN1, MELK, METTL14, MIDEAS, MKI67, MKNK2,
MLEC, MRE11, MRPL43, MRPS11, MRPS9, MRTO4, MSH6, MTDH, MVP, MX1, MYBBP1A, MYH14, MYH9, MYL6, MYO18A, MYO1B, MYO1C, MYO1E, MYO6, NAA15, NACA, NAP1L1, NAT10, NCK2, NELFE,
NIPSNAP1, NIPSNAP2, NKAP, NONO, NOP16, NOP2, NOP56, NOP58, NOVA1, NPM1, NQO2, NRF1, NSDHL, NSF, NSMCE4A, NSRP1, NSUN2, NTPCR, NUAK1, NUCLEOLIN, NUDT21, NUDT4, NUMA1, NUP153, NXT2,
OCEL1, OR6B3, P2RX6, PABPC1, PABPC4, PAK4, PARP1, PAXIP1, PCBP1, PDGFRA, PDIA4, PDPK1, PDS5A, PDZD8, PELI1, PELI2, PELP1, PEX19, PFKL, PFKP, PFN1, PGAM1, PGAM5, PHB1, PHF7,
PHGDH, PHLDB1, PIGK, PIGS, PIM1, PITPNB, PKM, PKN1, PKN2, PLEC, PLEK2, PLLP, PLS1, PNN, POLDIP3, POLR1A, POLR1C, POLR2E, POLRMT, POP1, POTEE, PPIA, PPIG, PPIL1, PPL,
PPP1CA, PRDX1, PRKAA1, PRKAA2, PRKAB1, PRKAB2, PRKACA, PRKAG1, PRKAG2, PRKCA, PRKCD, PRKCSH, PRKDC, PRM1, PRMT1, PRMT2IP, PRP4K, PRPF19, PRPF38A, PRPF6, PRPF8, PSIP1, PSMA2, PSMA4, PSMA6,
PSMA7, PSMB1, PSMB4, PSMC1, PSMC2, PSMC3, PSMC4, PSMC5, PSMC6, PSMD1, PSMD11, PSMD12, PSMD13, PSMD2, PSMD3, PSMD4, PTGES2, PTK2, PTK2B, PTPN9, PUF60, PWP2, QARS, RAB11A, RAB6A,
RABL6, RAC2, RACK1, RALA, RALB, RAN, RANBP1, RANBP2, RANGAP1, RARS1, RBBP4, RBBP7, RBM10, RBM14, RBM23, RBM28, RBM39, RBM4, RBM8A, RBMS2, RBMX, RCC2, REPS1, RFC1, RFC4,
RFC5, RHEB, RIMS4, RNPS1, RPA1, RPL10, RPL10A, RPL11, RPL12, RPL13, RPL13A, RPL14, RPL15, RPL17, RPL18, RPL18A, RPL19, RPL22, RPL23, RPL23A, RPL24, RPL27, RPL27A, RPL3, RPL30,
RPL31, RPL32, RPL34, RPL35, RPL35A, RPL36, RPL36A, RPL36AL, RPL37A, RPL4, RPL5, RPL6, RPL7, RPL7A, RPL8, RPLP0, RPLP1, RPN1, RPN2, RPS10, RPS11, RPS12, RPS13, RPS14, RPS15A,
RPS16, RPS18, RPS19, RPS2, RPS20, RPS21, RPS23, RPS24, RPS25, RPS26, RPS27, RPS28, RPS29, RPS3, RPS3A, RPS4X, RPS5, RPS6, RPS6KA1, RPS6KA3, RPS6KA4, RPS6KA6, RPS6KB2, RPS7, RPS8,
RPS9, RPSA, RRAS, RRBP1, RRP12, RRP1B, RSL1D1, RSRC1, RSRC2, RUVBL1, RUVBL2, S100A8, S100A9, SAFB, SAFB2, SANBR, SAR1A, SARNP, SART1, SCAF11, SCCPDH, SCFD1, SCP2, SCYL2, SEC22B,
SEC23B, SEPTIN11, SEPTIN2, SEPTIN7, SEPTIN9, SERBP1, SERF1A, SERPINB10, SETD3, SF3A1, SF3A3, SF3B1, SF3B2, SF3B3, SF3B4, SFMBT1, SFPQ, SFXN1, SGPL1, SHOC2, SIK2, SIK3, SIRT7, SLAIN2, SLC25A1,
SLC25A24, SLC25A3, SLC25A5, SLC4A1AP, SMC3, SMC4, SNAPIN, SNRNP200, SNRNP70, SNRPD1, SNRPD2, SNRPD3, SNX5, SON, SPAG11B, SPANXN4, SPATS2, SPR, SPTAN1, SPTBN1, SQOR, SQSTM1, SREK1, SRP14, SRP54,
SRP72, SRP9, SRPK2, SRPK3, SRRM1, SRRM2, SRSF1, SRSF10, SRSF12, SRSF2, SRSF3, SRSF4, SRSF5, SRSF6, SRSF7, SRSF8, SRSF9, SSR1, SSRP1, STARD10, STAU1, STK10, STK3, STK4, STRAP,
STXBP5, SUB1, SUDS3, SUMO2, SUPT16H, SURF4, SYK, SYNCRIP, TAAR8, TAF1B, TAGLN2, TANK, TARDBP, TBC1D4, TBK1, TBKBP1, TBL2, TCEAL2, TCOF1, TCP1, TEX56P, TF, TFEB, TFG, TFRC,
TGM3, THRAP3, TJP2, TLN1, TMED10, TMED2, TMED9, TMEM109, TMEM33, TMOD2, TMOD3, TMPO, TNFRSF10C, TNIK, TNK1, TNK2, TNPO1, TOP1, TOP2A, TOP2B, TP53, TP53BP1, TPD52, TPD52L2, TPM3,
TPR, TRA2B, TRIM28, TRIM65, TRIP12, TSPAN8, TSR1, TTC39B, TUBA1B, TUBA1C, TUBA4A, TUBB, TUBB4B, TULP2, U2AF1, U2AF2, UBA52, UBAP2L, UBB, UBC, UBD, UBE2E2, UBE2N, UBTF, UCK2,
ULK3, UNC45A, UPF1, USP39, UTP3, VANGL1, VCP, VDR, VIM, VPS51, VSNL1, VTA1, WDR1, WDR36, WDR5, WDR55, WWOX, XPO1, XPO7, XRCC5, XRCC6, YBEY, YBX1, YBX3, YPEL2,
YPEL3, YTHDC1, YTHDF2, YWHAB, YWHAE, YWHAG, YWHAQ, YWHAZ, ZC3H15, ZC3HAV1, ZKSCAN8, ZMYND11, ZNF321P, ZNF444, ZNF514, ZRANB2, ZRSR2
